# glutamate receptor activity

Organism: Sus scrofa
Source: Gene Ontology annotations
Aspect: molecular function
Evidence codes: IBA biological aspect of ancestor; IEA electronic annotation

Combining with glutamate and transmitting the signal from one side of the membrane to the other to initiate a change in cell activity.

Genes annotated directly (2):
- GRIN3B (glutamate ionotropic receptor NMDA type subunit 3B): enables, IBA
- GRIN3A (glutamate ionotropic receptor NMDA type subunit 3A): enables, IBA

Genes annotated directly: enables, IEA (7):
GRM1 GRM2 GRM3 GRM4 GRM5 GRM6 GRM8

Further genes annotated to more specific terms (15):
- GRIA1 (glutamate ionotropic receptor AMPA type subunit 1)
- GRIA2 (glutamate ionotropic receptor AMPA type subunit 2)
- GRIA3 (glutamate ionotropic receptor AMPA type subunit 3)
- GRIA4 (glutamate ionotropic receptor AMPA type subunit 4)
- GRID1 (glutamate ionotropic receptor delta type subunit 1)
- GRID2 (glutamate ionotropic receptor delta type subunit 2)
- GRIK2 (glutamate ionotropic receptor kainate type subunit 2)
- GRIK3 (glutamate ionotropic receptor kainate type subunit 3)
- GRIK5 (glutamate ionotropic receptor kainate type subunit 5)
- GRIN1 (glutamate ionotropic receptor NMDA type subunit 1)
- GRIN2A (glutamate ionotropic receptor NMDA type subunit 2A)
- GRIN2B (glutamate ionotropic receptor NMDA type subunit 2B)
- GRIN2C (glutamate ionotropic receptor NMDA type subunit 2C)
- GRIN2D (glutamate ionotropic receptor NMDA type subunit 2D)
- GRM7 (glutamate metabotropic receptor 7)

Identifier: GO:0008066
Parent terms: is a transmembrane signaling receptor activity
Child terms with annotated genes: glutamate-gated receptor activity (16); G protein-coupled glutamate receptor activity (9)
